Organism: Drosophila melanogaster
Source: Alliance of Genome Resources curated wild-type expression (part 3 of 4)

Genes expressed here, continued:
- Hr51: (embryonic stage 12, RNA in situ) PMID:19097190
- Hrb98DE: (embryonic stage 14, RNA in situ); (embryonic stage 16, RNA in situ); 2 more
- hrg (hiiragi): (embryonic stage 15, RNA in situ); (embryonic stage 14, RNA in situ); 2 more
- Hs3st-A: (embryonic stage 14, RNA in situ); (embryonic stage 16, RNA in situ); 2 more
- Hsp110: (embryonic stage 13, RNA in situ); (embryonic stage 16, RNA in situ); 2 more
- Hsp23: (embryonic stage 14, RNA in situ); (embryonic stage 16, RNA in situ); 2 more
- Hsp26: (embryonic stage 16, RNA in situ); (embryonic stage 13, RNA in situ); 2 more
- Hsp27: (embryonic stage 14, RNA in situ); (embryonic stage 16, RNA in situ); 2 more
- Hsp67Bc: (embryonic stage 14, RNA in situ); (embryonic stage 15, RNA in situ); 2 more
- Hsp83: (embryonic stage 15, RNA in situ); (embryonic stage 14, RNA in situ); 2 more
- hth: (embryonic stage 16, RNA in situ); (embryonic stage 13, RNA in situ); 2 more
- htk: (embryonic stage 13, RNA in situ); (embryonic stage 15, RNA in situ); 2 more
- Ibf2: (embryonic stage 14, RNA in situ); (embryonic stage 16, RNA in situ); 2 more
- ICA69: (embryonic stage 13, RNA in situ); (embryonic stage 15, RNA in situ); 2 more
- idc: (embryonic stage 14, RNA in situ); (embryonic stage 13, RNA in situ); 2 more
- Idh3a: (embryonic stage 16, RNA in situ); (embryonic stage 14, RNA in situ); 2 more
- ifc (infertile crescent): (embryonic stage 16, RNA in situ); (embryonic stage 14, RNA in situ); 2 more
- inaE (inactivation no afterpotential E): (embryonic stage 13, RNA in situ); (embryonic stage 14, RNA in situ); 2 more
- ind: (embryonic stage 16, RNA in situ); (embryonic stage 13, RNA in situ); 2 more
- ine: (embryonic stage 16, RNA in situ); (embryonic stage 15, RNA in situ); 2 more
- Ing5: (embryonic stage 15, RNA in situ); (embryonic stage 14, RNA in situ); 2 more
- insc: (embryonic stage 9, northern) PMID:9347916; (early extended germ band stage, northern) PMID:9347916; 28 more
- IntS4: (embryonic stage 16, RNA in situ); (embryonic stage 14, RNA in situ); 2 more
- Invadolysin (invadolysin): (embryonic stage 15, RNA in situ); (embryonic stage 14, RNA in situ); 2 more
- Ip6k: (embryonic stage 13, RNA in situ); (embryonic stage 16, RNA in situ); 2 more
- iPLA2-VIA: (embryonic stage 15, RNA in situ); (embryonic stage 14, RNA in situ); 2 more
- Ipo9: (embryonic stage 13, RNA in situ); (embryonic stage 16, RNA in situ); 2 more
- Iswi: (embryonic stage 14, RNA in situ); (embryonic stage 15, RNA in situ); 2 more
- Jarid2: (embryonic stage 16, RNA in situ); (embryonic stage 15, RNA in situ); 2 more
- jef: (embryonic stage 16, RNA in situ); (embryonic stage 14, RNA in situ); 2 more
- Jhbp1: (embryonic stage 15, RNA in situ); (embryonic stage 13, RNA in situ); 2 more
- jigr1: (embryonic stage 15, RNA in situ); (embryonic stage 16, RNA in situ); 2 more
- jim: (embryonic stage 14, RNA in situ); (embryonic stage 13, RNA in situ); 2 more
- jing (jing): (embryonic stage 15, RNA in situ); (embryonic stage 16, RNA in situ); 2 more
- jumu: (embryonic stage 14, RNA in situ); (embryonic stage 13, RNA in situ); 9 more
- jus: (embryonic stage 16, RNA in situ); (embryonic stage 15, RNA in situ); 2 more
- Kap-alpha3: (embryonic stage 16, RNA in situ); (embryonic stage 14, RNA in situ); 2 more
- kat-60L1: (embryonic stage 16, RNA in situ); (embryonic stage 13, RNA in situ); 2 more
- Kaz: (embryonic stage 13, RNA in situ); (embryonic stage 16, RNA in situ); 2 more
- Kdm5: (embryonic stage 13, RNA in situ); (embryonic stage 16, RNA in situ); 2 more
- kdn: (embryonic stage 13, RNA in situ); (embryonic stage 14, RNA in situ); 2 more
- Klc: (embryonic stage 13, RNA in situ); (embryonic stage 16, RNA in situ); 2 more
- Klp3A: (embryonic stage 14, RNA in situ); (embryonic stage 13, RNA in situ); 2 more
- Klp61F: (embryonic stage 13, RNA in situ); (embryonic stage 14, RNA in situ); 2 more
- Klp67A: (embryonic stage 15, RNA in situ); (embryonic stage 13, RNA in situ); 2 more
- Klp68D: (embryonic stage 15, RNA in situ); (embryonic stage 16, RNA in situ); 2 more
- klu: (embryonic stage 15, RNA in situ); (embryonic stage 16, RNA in situ); 3 more
- kn: (embryonic stage 15, RNA in situ); (embryonic stage 13, RNA in situ); 2 more
- Kpc1: (embryonic stage 14, RNA in situ); (embryonic stage 16, RNA in situ); 2 more
- Kr: (embryonic stage 15, RNA in situ); (embryonic stage 13, RNA in situ); 3 more
- Kr-h1: (embryonic stage 15, RNA in situ); (embryonic stage 16, RNA in situ); 2 more
- Ktl: (embryonic stage 14, RNA in situ); (embryonic stage 16, RNA in situ); 2 more
- kuk: (embryonic stage 14, RNA in situ); (embryonic stage 15, RNA in situ); 2 more
- L (Lobe): (embryonic stage 15, RNA in situ); (embryonic stage 16, RNA in situ); 2 more
- l(1)sc: (embryonic stage 15, RNA in situ); (embryonic stage 13, RNA in situ); 2 more
- l(2)05714: (embryonic stage 13, RNA in situ); (embryonic stage 16, RNA in situ); 2 more
- l(2)37Cb (lethal (2) 37Cb): (embryonic stage 16, RNA in situ); (embryonic stage 15, RNA in situ); 2 more
- l(3)05822: (embryonic stage 16, RNA in situ); (embryonic stage 14, RNA in situ); 2 more
- l(3)A6-3-56: (embryonic stage 15, in situ reporter) PMID:28305845; (embryonic stage 17, in situ reporter) PMID:28305845; 1 more
- l(3)B12-3-31 (lethal (3) B12-3-31): (embryonic stage 14, in situ reporter) PMID:28305845; (embryonic stage 12, in situ reporter) PMID:28305845; 5 more
- l(3)B7-3-32: (embryonic stage 17, in situ reporter) PMID:28305845; (embryonic stage 16, in situ reporter) PMID:28305845; 2 more
- l(3)neo38: (embryonic stage 13, RNA in situ); (embryonic stage 15, RNA in situ) PMID:17672901; 3 more
- La: (embryonic stage 14, RNA in situ); (embryonic stage 15, RNA in situ); 2 more
- Lac: (embryonic stage 14, RNA in situ); (embryonic stage 13, RNA in situ); 2 more
- LanA: (embryonic stage, protein expression) PMID:1425586
- LanB1: (embryonic stage, immunohistochemistry) PMID:1425586
- lark: (embryonic stage 15, RNA in situ); (embryonic stage 16, RNA in situ); 2 more
- lbm: (embryonic stage 13, RNA in situ); (embryonic stage 16, RNA in situ); 2 more
- Lcch3: (embryonic stage 16, RNA in situ); (embryonic stage 13, RNA in situ); 2 more
- Lim1: (embryonic stage 14, RNA in situ); (embryonic stage 13, RNA in situ); 2 more
- Lim3 (Lim3): (embryonic stage 15, RNA in situ); (embryonic stage 15, RNA in situ) PMID:9892357; 9 more
- lin-28: (embryonic stage 15, RNA in situ); (embryonic stage 16, RNA in situ); 2 more
- link: (embryonic stage 12, RNA in situ) PMID:22537497
- Liprin-alpha: (embryonic stage, RNA in situ) PMID:11931739
- Liprin-gamma: (embryonic stage 13, RNA in situ); (embryonic stage 14, RNA in situ); 2 more
- Lipt2: (embryonic stage 14, RNA in situ); (embryonic stage 15, RNA in situ); 2 more
- Lis-1: (embryonic stage 14, RNA in situ); (embryonic stage 13, RNA in situ); 2 more
- Lkr: (embryonic stage 16, RNA in situ); (embryonic stage 13, RNA in situ); 2 more
- Lmx1a: (embryonic stage 16, RNA in situ); (embryonic stage 15, RNA in situ); 2 more
- lncRNA:roX1: (embryonic stage 12, RNA in situ) PMID:9038336; (embryonic stage 14, RNA in situ) PMID:9038336; 20 more
- loaf: (embryonic stage 16, RNA in situ); (embryonic stage 14, RNA in situ); 2 more
- lok: (embryonic stage 13, RNA in situ); (embryonic stage 15, RNA in situ); 2 more
- lola: (embryonic stage 14, RNA in situ); (embryonic stage 16, RNA in situ); 2 more
- lolal: (embryonic stage 16, RNA in situ); (embryonic stage 15, RNA in situ); 2 more
- loqs: (embryonic stage 15, RNA in situ); (embryonic stage 13, RNA in situ); 2 more
- lov: (embryonic stage 16, RNA in situ); (embryonic stage 14, RNA in situ); 2 more
- Lpin: (embryonic stage 13, RNA in situ); (embryonic stage 16, RNA in situ); 2 more
- LpR1: (embryonic stage 14, RNA in situ); (embryonic stage 16, RNA in situ); 2 more
- LpR2 (Lipophorin receptor 2): (embryonic stage 14, RNA in situ); (embryonic stage 13, RNA in situ); 2 more
- Lpt: (embryonic stage 15, RNA in situ); (embryonic stage 16, RNA in situ); 2 more
- Lrch: (embryonic stage 14, RNA in situ); (embryonic stage 13, RNA in situ); 2 more
- Lrp4: (embryonic stage 15, RNA in situ); (embryonic stage 13, RNA in situ); 2 more
- LSm7: (embryonic stage 16, RNA in situ); (embryonic stage 13, RNA in situ); 2 more
- ltl: (embryonic stage 13, RNA in situ); (embryonic stage 16, RNA in situ); 2 more
- M1BP: (embryonic stage 14, RNA in situ); (embryonic stage 16, RNA in situ); 2 more
- mab-21 (mab-21): (embryonic stage 13, RNA in situ); (embryonic stage 14, RNA in situ); 2 more
- Mad1: (embryonic stage 15, RNA in situ); (embryonic stage 14, RNA in situ); 2 more
- mad2: (embryonic stage 16, RNA in situ); (embryonic stage 13, RNA in situ); 2 more
- maf-S: (embryonic stage 13, RNA in situ); (embryonic stage 16, RNA in situ); 2 more
- mago: (embryonic stage 16, RNA in situ); (embryonic stage 14, RNA in situ); 2 more
- Map205: (embryonic stage 16, RNA in situ); (embryonic stage 15, RNA in situ); 2 more
- Map60: (embryonic stage 14, RNA in situ); (embryonic stage 15, RNA in situ); 2 more
- Mapmodulin (mapmodulin): (embryonic stage 16, RNA in situ); (embryonic stage 13, RNA in situ); 2 more
- mars: (embryonic stage 15, RNA in situ); (embryonic stage 15, RNA in situ) PMID:15261830; 7 more
- mask: (embryonic stage 16, RNA in situ); (embryonic stage 15, RNA in situ); 2 more
- Mcm2: (embryonic stage 13, RNA in situ); (embryonic stage 15, RNA in situ); 2 more
- Mcm3: (embryonic stage 16, RNA in situ); (embryonic stage 15, RNA in situ); 2 more
- Mcm5: (embryonic stage 13, RNA in situ); (embryonic stage 14, RNA in situ); 2 more
- Mcm7: (embryonic stage 14, RNA in situ); (embryonic stage 13, RNA in situ); 2 more
- Med: (embryonic stage 16, RNA in situ); (embryonic stage 15, RNA in situ); 2 more
- MED15: (embryonic stage 14, RNA in situ); (embryonic stage 13, RNA in situ); 2 more
- MED16: (embryonic stage 13, RNA in situ); (embryonic stage 14, RNA in situ); 2 more
- MED17: (embryonic stage 13, RNA in situ); (embryonic stage 15, RNA in situ); 2 more
- MED21: (embryonic stage 13, RNA in situ); (embryonic stage 14, RNA in situ); 2 more
- MED27: (embryonic stage 15, RNA in situ); (embryonic stage 16, RNA in situ); 2 more
- MED4: (embryonic stage 13, RNA in situ); (embryonic stage 15, RNA in situ); 2 more
- MED6: (embryonic stage 13, RNA in situ); (embryonic stage 14, RNA in situ); 2 more
- mei-38: (embryonic stage 14, RNA in situ); (embryonic stage 16, RNA in situ); 2 more
- mei-S332: (embryonic stage 15, RNA in situ); (embryonic stage 14, RNA in situ); 2 more
- melt: (embryonic stage 16, RNA in situ); (embryonic stage 13, RNA in situ); 2 more
- Men: (embryonic stage 16, RNA in situ); (embryonic stage 13, RNA in situ); 2 more
- Men-b: (embryonic stage 14, RNA in situ); (embryonic stage 15, RNA in situ); 2 more
- Mes2: (embryonic stage 16, RNA in situ); (embryonic stage 14, RNA in situ); 2 more
- MESR4: (embryonic stage 15, RNA in situ); (embryonic stage 16, RNA in situ); 2 more
- metro: (embryonic stage 15, RNA in situ); (embryonic stage 14, RNA in situ); 2 more
- Mfap1: (embryonic stage 13, RNA in situ); (embryonic stage 14, RNA in situ); 2 more
- Mgat2: (embryonic stage 13, RNA in situ); (embryonic stage 16, RNA in situ); 2 more
- mid: (embryonic stage 15, RNA in situ) PMID:14623236
- Mid1: (embryonic stage 15, RNA in situ); (embryonic stage 13, RNA in situ); 2 more
- milt: (embryonic stage 14, RNA in situ); (embryonic stage 15, RNA in situ); 2 more
- Mink: (embryonic stage 13, RNA in situ); (embryonic stage 15, RNA in situ); 2 more
- miple1: (embryonic stage 13, RNA in situ); (embryonic stage 16, RNA in situ); 2 more
- mir-124: (embryonic stage 13, in situ reporter) PMID:22347817; (embryonic stage 15, RNA in situ) PMID:22347817; 9 more
- mir-92a: (embryonic stage 10, RNA in situ) PMID:16330759; (embryonic stage 11, RNA in situ) PMID:16330759; 3 more
- mira: (embryonic stage 17, immunohistochemistry) PMID:9267025; (embryonic stage 16, RNA in situ) PMID:9267025; 16 more
- mirr: (embryonic stage 16, in situ reporter) PMID:28305845; (embryonic stage 12, in situ reporter) PMID:28305845; 8 more
- Mitf: (embryonic stage 14, RNA in situ); (embryonic stage 16, RNA in situ); 2 more
- Mkk4 (MAP kinase kinase 4): (embryonic stage 16, RNA in situ); (embryonic stage 15, RNA in situ); 2 more
- mld: (embryonic stage 13, RNA in situ); (embryonic stage 16, RNA in situ); 2 more
- Mlf (Myelodysplasia/myeloid leukemia factor): (embryonic stage 14, RNA in situ); (embryonic stage 13, RNA in situ); 2 more
- mlt: (embryonic stage 15, RNA in situ); (embryonic stage 16, RNA in situ); 2 more
- mmd: (embryonic stage 15, RNA in situ); (embryonic stage 16, RNA in situ); 2 more
- mnd: (embryonic stage 13, RNA in situ); (embryonic stage 16, RNA in situ); 2 more
- Mnt: (embryonic stage 15, RNA in situ); (embryonic stage 14, RNA in situ); 2 more
- Mob4: (embryonic stage 16, RNA in situ); (embryonic stage 13, RNA in situ); 2 more
- Moca-cyp: (embryonic stage 15, RNA in situ); (embryonic stage 14, RNA in situ); 2 more
- mod(mdg4): (embryonic stage 14, RNA in situ); (embryonic stage 16, RNA in situ); 2 more
- Moe: (embryonic stage 15, RNA in situ); (embryonic stage 13, RNA in situ); 2 more
- moi: (embryonic stage 14, RNA in situ); (embryonic stage 16, RNA in situ); 2 more
- moody: (embryonic stage 15, RNA in situ); (embryonic stage 14, RNA in situ); 2 more
- mor: (embryonic stage 10, northern) PMID:9891050; (embryonic stage 17, immunohistochemistry) PMID:9891050; 24 more
- Mps1: (embryonic stage 15, RNA in situ); (embryonic stage 16, RNA in situ); 2 more
- mre11: (embryonic stage 16, RNA in situ); (embryonic stage 13, RNA in situ); 2 more
- MRG15: (embryonic stage 16, RNA in situ); (embryonic stage 13, RNA in situ); 2 more
- msb1l (msb1l): (embryonic stage 16, RNA in situ); (embryonic stage 15, RNA in situ); 2 more
- msk: (embryonic stage 15, RNA in situ); (embryonic stage 14, RNA in situ); 2 more
- msl-1: (embryonic stage 15, RNA in situ); (embryonic stage 14, RNA in situ); 2 more
- msl-2: (embryonic stage 14, RNA in situ); (embryonic stage 15, RNA in situ); 2 more
- mspo: (embryonic stage 14, RNA in situ); (embryonic stage 16, RNA in situ); 2 more
- msps: (embryonic stage 13, RNA in situ); (embryonic stage 14, RNA in situ); 2 more
- mthl5: (embryonic stage 14, RNA in situ); (embryonic stage 16, RNA in situ); 2 more
- Mtl (Mig-2-like): (embryonic stage 13, RNA in situ); (embryonic stage 16, RNA in situ); 2 more
- mts: (embryonic stage 14, RNA in situ); (embryonic stage 16, RNA in situ); 2 more
- mub: (embryonic stage 15, RNA in situ); (embryonic stage 14, RNA in situ); 2 more
- Muted: (embryonic stage 13, RNA in situ); (embryonic stage 14, RNA in situ); 2 more
- mys: (embryonic stage 15, RNA in situ); (embryonic stage 13, RNA in situ); 2 more
- Naa80: (embryonic stage 14, RNA in situ); (embryonic stage 13, RNA in situ); 2 more
- nAChRalpha2: (embryonic stage 16, RNA in situ); (embryonic stage 14, RNA in situ); 2 more
- Nagk: (embryonic stage 15, RNA in situ); (embryonic stage 13, RNA in situ); 2 more
- Nap1: (embryonic stage 16, RNA in situ); (embryonic stage 13, RNA in situ); 2 more
- NaPi-III (Na[+]-dependent inorganic phosphate cotransporter type III): (embryonic stage 13, RNA in situ); (embryonic stage 14, RNA in situ); 2 more
- Naprt: (embryonic stage 16, RNA in situ); (embryonic stage 15, RNA in situ); 2 more
- Nasp (Nuclear autoantigenic sperm protein): (embryonic stage 13, RNA in situ); (embryonic stage 15, RNA in situ); 2 more
- Naus: (embryonic stage 15, RNA in situ); (embryonic stage 16, RNA in situ); 2 more
- naz: (embryonic stage 14, RNA in situ); (embryonic stage 13, RNA in situ); 2 more
- NC2beta: (embryonic stage 14, RNA in situ); (embryonic stage 16, RNA in situ); 2 more
- ncd: (embryonic stage 13, RNA in situ); (embryonic stage 15, RNA in situ); 2 more
- Nckx30C: (embryonic stage 16, RNA in situ) PMID:10545508
- Nct: (embryonic stage 16, RNA in situ); (embryonic stage 13, RNA in situ); 2 more
- ND-51: (embryonic stage 15, RNA in situ); (embryonic stage 16, RNA in situ); 2 more
- ND-75: (embryonic stage 14, RNA in situ); (embryonic stage 13, RNA in situ); 2 more
- Ndae1 (Na[+]-driven anion exchanger 1): (embryonic stage 14, RNA in situ); (embryonic stage 13, RNA in situ); 2 more
- Ndfip: (embryonic stage 16, RNA in situ); (embryonic stage 15, RNA in situ); 2 more
- Ndg: (embryonic stage 14, immunohistochemistry) PMID:30567930
- nebu: (embryonic stage 13, RNA in situ); (embryonic stage 14, RNA in situ); 2 more
- nemy: (embryonic stage 14, RNA in situ); (embryonic stage 15, RNA in situ); 2 more
- Nep4 (Neprilysin 4): (embryonic stage 14, RNA in situ); (embryonic stage 15, RNA in situ); 2 more
- Nepl14: (embryonic stage 14, RNA in situ); (embryonic stage 13, RNA in situ); 2 more
- nerfin-1: (embryonic stage 16, RNA in situ); (embryonic stage 14, RNA in situ); 2 more
- nerfin-2: (embryonic stage 13, RNA in situ) PMID:11025227; (embryonic stage 15, RNA in situ); 5 more
- NetA: (embryonic stage 15, RNA in situ); (embryonic stage 13, RNA in situ); 3 more
- NetB: (embryonic stage 13, RNA in situ); (embryonic stage 16, RNA in situ); 3 more
- neur: (embryonic stage 16, RNA in situ); (embryonic stage 15, RNA in situ); 2 more
- Nf-YA: (embryonic stage 16, RNA in situ); (embryonic stage 15, RNA in situ); 2 more
- Nf-YB: (embryonic stage 15, RNA in situ); (embryonic stage 14, RNA in situ); 2 more
- NimC4: (embryonic stage 14, RNA in situ); (embryonic stage 13, RNA in situ); 2 more
- NLaz: (embryonic stage 14, RNA in situ); (embryonic stage 15, RNA in situ); 2 more
- Nlg2: (embryonic stage 14, RNA in situ); (embryonic stage 16, RNA in situ); 2 more
- Nmda1: (embryonic stage 16, RNA in situ); (embryonic stage 15, RNA in situ); 2 more
- Nmdar1: (embryonic stage 15, RNA in situ); (embryonic stage 14, RNA in situ); 2 more
- nmo: (embryonic stage 13, RNA in situ); (embryonic stage 15, RNA in situ); 2 more
- Nnf1a: (embryonic stage 14, RNA in situ); (embryonic stage 16, RNA in situ); 2 more
- nod: (embryonic stage 16, RNA in situ); (embryonic stage 14, RNA in situ); 2 more
- nolo: (embryonic stage 13, RNA in situ); (embryonic stage 14, RNA in situ); 2 more
- Non2: (embryonic stage 15, RNA in situ); (embryonic stage 16, RNA in situ); 2 more
- nop5: (third instar larval stage, transcript expression) PMID:10640717
- nord: (embryonic stage 15, RNA in situ); (embryonic stage 14, RNA in situ); 2 more
- Nos: (embryonic stage 14, RNA in situ); (embryonic stage 15, RNA in situ); 2 more
- Not1 (Not1): (embryonic stage 16, RNA in situ); (embryonic stage 14, RNA in situ); 2 more
- NPFR: (embryonic stage 16, RNA in situ); (embryonic stage 13, RNA in situ); 2 more
- Nrg (Neuroglian): (embryonic stage 15, RNA in situ); (embryonic stage 13, RNA in situ); 3 more
- Nrt: (embryonic stage 15, RNA in situ); (embryonic stage 13, RNA in situ); 2 more
- nrv2: (embryonic stage 16, RNA in situ); (embryonic stage 15, RNA in situ); 2 more
- nrv3: (embryonic stage 16, RNA in situ); (embryonic stage 15, RNA in situ); 3 more
- nSyb: (embryonic stage 15, RNA in situ); (embryonic stage 16, RNA in situ); 2 more
- nub: (embryonic stage 14, RNA in situ); (embryonic stage 15, RNA in situ); 3 more
- Nup154: (embryonic stage 16, northern) PMID:10511559; (embryonic stage 14, northern) PMID:10511559; 1 more
- Nup35 (Nucleoporin 35kDa): (embryonic stage 16, RNA in situ); (embryonic stage 13, RNA in situ); 2 more
- Nup54: (embryonic stage 13, RNA in situ); (embryonic stage 14, RNA in situ); 2 more
- Nup62: (embryonic stage 13, RNA in situ); (embryonic stage 16, RNA in situ); 2 more
- Nup93-2: (embryonic stage 13, RNA in situ); (embryonic stage 14, RNA in situ); 2 more
- nvy: (embryonic stage 14, RNA in situ); (embryonic stage 16, RNA in situ); 2 more
- nwk: (embryonic stage 16, RNA in situ) PMID:14980202; (embryonic stage 16, RNA in situ); 3 more
- oaf: (embryonic stage 17, RNA in situ) PMID:7768442; (embryonic stage 14, RNA in situ); 4 more
- Oatp26F: (embryonic stage 16, RNA in situ); (embryonic stage 13, RNA in situ); 2 more
- Obp44a: (embryonic stage 14, RNA in situ); (embryonic stage 16, RNA in situ); 2 more
- Obp99a (Odorant-binding protein 99a): (embryonic stage 14, RNA in situ); (embryonic stage 16, RNA in situ); 2 more
- oc: (embryonic stage 13, RNA in situ); (embryonic stage 16, RNA in situ); 2 more
- Octbeta1R: (embryonic stage 16, RNA in situ); (embryonic stage 15, RNA in situ); 2 more
- odd: (embryonic stage 12, immunohistochemistry) PMID:10960790; (dorsal closure stage, immunohistochemistry) PMID:10960790; 6 more
- Odj: (embryonic stage 13, RNA in situ); (embryonic stage 14, RNA in situ); 2 more
- olf413: (embryonic stage 14, RNA in situ); (embryonic stage 13, RNA in situ); 2 more
- Oli: (embryonic stage 13, RNA in situ); (embryonic stage 16, RNA in situ); 2 more
- onecut: (embryonic stage 13, RNA in situ); (embryonic stage 15, RNA in situ); 2 more
- Optix (optix): (embryonic stage 15, RNA in situ); (embryonic stage 16, RNA in situ); 2 more
- Orc1: (embryonic stage 13, RNA in situ) PMID:10228158; (embryonic stage 13, immunohistochemistry) PMID:10228158
- Orc2: (embryonic stage 14, RNA in situ); (embryonic stage 15, RNA in situ); 2 more
- Orc4: (embryonic stage 13, RNA in situ); (embryonic stage 16, RNA in situ); 2 more
- Orc5: (embryonic stage 14, RNA in situ); (embryonic stage 13, RNA in situ); 2 more
- Orc6: (embryonic stage 16, RNA in situ); (embryonic stage 13, RNA in situ); 2 more
- Orct: (embryonic stage 15, RNA in situ); (embryonic stage 16, RNA in situ); 2 more
- Ost48: (embryonic stage 16, RNA in situ); (embryonic stage 14, RNA in situ); 2 more
- Ote: (embryonic stage 16, RNA in situ); (embryonic stage 13, RNA in situ); 2 more
- otp: (embryonic stage 14, immunohistochemistry) PMID:33213520; (embryonic stage 15, RNA in situ); 4 more
- p120ctn: (embryonic stage 16, RNA in situ); (embryonic stage 15, RNA in situ); 2 more
- p130CAS: (embryonic stage 14, RNA in situ); (embryonic stage 13, RNA in situ); 3 more
- p47: (embryonic stage 13, RNA in situ); (embryonic stage 15, RNA in situ); 2 more
- pad: (embryonic stage 15, RNA in situ); (embryonic stage 16, RNA in situ); 2 more
- Pak: (embryonic stage 14, RNA in situ); (embryonic stage 15, RNA in situ); 2 more
- pan (pangolin): (embryonic stage 15, in situ reporter) PMID:10659782
- Pask (PAS kinase): (embryonic stage 13, RNA in situ); (embryonic stage 15, RNA in situ); 2 more
- path (pathetic): (embryonic stage 16, RNA in situ); (embryonic stage 13, RNA in situ); 2 more
- pav: (embryonic stage 15, RNA in situ); (embryonic stage 14, RNA in situ); 2 more
- pb: (embryonic stage 12, immunohistochemistry) PMID:10978284
- pbl: (embryonic stage 11, RNA in situ) PMID:10640710; (embryonic stage 13, immunohistochemistry) PMID:10640710; 2 more
- Pc: (embryonic stage 13, RNA in situ); (embryonic stage 15, RNA in situ); 2 more
- PCNA: (embryonic stage 15, RNA in situ); (embryonic stage 16, RNA in situ); 2 more
- Pdcd4: (embryonic stage 13, RNA in situ); (embryonic stage 14, RNA in situ); 2 more
- pdm2: (embryonic stage 10, RNA in situ) PMID:1680380; (embryonic stage 13, RNA in situ); 4 more
- Pen: (embryonic stage 17, northern) PMID:7790349; (embryonic stage 14, northern) PMID:7790349; 3 more
- per: (dorsal closure stage, immunohistochemistry) PMID:20558325; (embryonic stage 12, immunohistochemistry) PMID:20558325; 4 more
- Pfdn1: (embryonic stage 15, RNA in situ); (embryonic stage 13, RNA in situ); 2 more
- PHDP: (embryonic stage 15, RNA in situ); (embryonic stage 16, RNA in situ); 2 more
- Phs: (embryonic stage 13, RNA in situ); (embryonic stage 15, RNA in situ); 2 more
- phyl: (embryonic stage 14, RNA in situ); (embryonic stage 15, RNA in situ); 2 more
- pim: (embryonic stage 14, RNA in situ); (embryonic stage 13, RNA in situ); 2 more
- Pis: (embryonic stage 16, RNA in situ); (embryonic stage 13, RNA in situ); 2 more
- pita: (embryonic stage 15, RNA in situ); (embryonic stage 13, RNA in situ); 2 more
- Pitslre: (embryonic stage 15, RNA in situ); (embryonic stage 16, RNA in situ); 2 more
- Plap (Phospholipase A2 activator protein): (embryonic stage 15, RNA in situ); (embryonic stage 13, RNA in situ); 2 more
- pnt: (embryonic stage 15, RNA in situ); (embryonic stage 13, RNA in situ); 2 more
- PNUTS: (embryonic stage 17, RNA in situ) PMID:24204300
- Poc1: (embryonic stage 15, RNA in situ); (embryonic stage 14, RNA in situ); 2 more
- pod1: (embryonic stage 13, RNA in situ); (embryonic stage 15, RNA in situ); 2 more
- PolD1: (embryonic stage 13, RNA in situ); (embryonic stage 16, RNA in situ); 2 more
- PolE4: (embryonic stage 16, RNA in situ); (embryonic stage 15, RNA in situ); 2 more
- Polr2B (RNA polymerase II subunit B): (embryonic stage 14, RNA in situ); (embryonic stage 13, RNA in situ); 2 more
- Polr2D: (embryonic stage 13, RNA in situ); (embryonic stage 16, RNA in situ); 2 more
- Polr2E: (embryonic stage 15, RNA in situ); (embryonic stage 14, RNA in situ); 2 more
- Polr2G: (embryonic stage 16, RNA in situ); (embryonic stage 15, RNA in situ); 2 more
- Polr3I: (embryonic stage 13, RNA in situ); (embryonic stage 14, RNA in situ); 2 more
- polybromo (polybromo): (embryonic stage 16, RNA in situ); (embryonic stage 13, RNA in situ); 2 more
- Pop2: (embryonic stage 15, RNA in situ); (embryonic stage 16, RNA in situ); 2 more
- porin: (embryonic stage 16, RNA in situ); (embryonic stage 15, RNA in situ); 2 more
- Poxn: (embryonic stage 14, RNA in situ); (embryonic stage 16, RNA in situ); 2 more
- Pp4-19C: (embryonic stage 16, RNA in situ); (embryonic stage 13, RNA in situ); 2 more
- Ppa: (embryonic stage 15, RNA in situ); (embryonic stage 13, RNA in situ); 2 more
- PPP1R15: (embryonic stage 16, RNA in situ) PMID:23418347; (embryonic stage 12, RNA in situ) PMID:23418347; 9 more
- PQBP1 (Poly-glutamine tract binding protein 1): (embryonic stage 13, RNA in situ); (embryonic stage 15, RNA in situ); 2 more
- Prdm13: (embryonic stage 16, RNA in situ); (embryonic stage 13, RNA in situ); 2 more
- prg: (embryonic stage 15, RNA in situ); (embryonic stage 14, RNA in situ); 2 more
- Prip: (embryonic stage 17, RNA in situ) PMID:15800049
- Proc: (embryonic stage 13, RNA in situ); (embryonic stage 16, RNA in situ); 2 more
- prod: (embryonic stage 16, RNA in situ); (embryonic stage 13, RNA in situ); 2 more
- pros: (embryonic stage 16, RNA in situ); (embryonic stage 13, RNA in situ); 2 more
- Prosalpha4: (embryonic stage 13, RNA in situ); (embryonic stage 14, RNA in situ); 2 more
- Prp16: (embryonic stage 16, RNA in situ); (embryonic stage 13, RNA in situ); 2 more
- Prp40: (embryonic stage 14, RNA in situ); (embryonic stage 13, RNA in situ); 2 more
- Psa: (embryonic stage 14, RNA in situ); (embryonic stage 15, RNA in situ); 2 more
- PsGEF: (embryonic stage 15, in situ reporter) PMID:19422675
- Psi: (embryonic stage 15, RNA in situ); (embryonic stage 16, RNA in situ); 2 more
- ptc: (embryonic stage 13, in situ reporter) PMID:11959822
- Ptp10D: (embryonic stage 16, immunohistochemistry) PMID:23764287
- Ptp69D (Protein tyrosine phosphatase 69D): (embryonic stage 15, RNA in situ); (embryonic stage 16, RNA in situ); 2 more
- Ptpmeg (Protein tyrosine phosphatase Meg): (embryonic stage 14, RNA in situ); (embryonic stage 13, RNA in situ); 2 more
- Ptx1: (embryonic stage 16, RNA in situ) PMID:9431811; (embryonic stage 14, RNA in situ); 3 more
- pxb (pxb): (embryonic stage 16, RNA in situ); (embryonic stage 13, RNA in situ); 2 more
- pzg: (embryonic stage 15, RNA in situ); (embryonic stage 13, RNA in situ); 2 more
- qkr58E-1: (embryonic stage 13, RNA in situ); (embryonic stage 16, RNA in situ); 2 more
- qtc: (embryonic stage 14, RNA in situ); (embryonic stage 13, RNA in situ); 2 more
- Rab19: (embryonic stage 14, RNA in situ); (embryonic stage 15, RNA in situ); 2 more
- Rab2: (embryonic stage 13, RNA in situ); (embryonic stage 15, RNA in situ); 2 more
- Rab3: (embryonic stage 15, RNA in situ); (embryonic stage 14, RNA in situ); 2 more
- Rab5: (embryonic stage 15, RNA in situ); (embryonic stage 13, RNA in situ); 2 more
- Rab6 (Rab6): (embryonic stage 15, RNA in situ); (embryonic stage 16, RNA in situ); 2 more
- Rab8 (Rab8): (embryonic stage 14, RNA in situ); (embryonic stage 13, RNA in situ); 2 more
- rad50: (embryonic stage 14, RNA in situ); (embryonic stage 16, RNA in situ); 2 more
- Rad60: (embryonic stage 16, RNA in situ); (embryonic stage 13, RNA in situ); 2 more
- Raf: (embryonic stage 14, RNA in situ); (embryonic stage 16, RNA in situ); 2 more
- Ran: (embryonic stage 13, RNA in situ); (embryonic stage 14, RNA in situ); 2 more

Structure: embryonic brain
Brain of the embryo, consisting of the protocerebrum, deutocerebrum and tritocerebrum (Urbach and Technau, 2003; Crews, 2019). It develops from the procephalic neurogenic region (Urbach and Technau, 2003).
Identifier: FBbt:00001060
Parent terms: is a supraesophageal ganglion; is a brain; is a anterior ectoderm derivative; part of presumptive embryonic/larval central nervous system
Child terms with annotated genes: embryonic supraesophageal neuromere (21); embryonic dorsal procephalic subperineural glial cell (1); embryonic central brain (268)
